pancreas morphogenesis
Rattus norvegicus, Gene Ontology annotations

Morphogenesis of the pancreas. Morphogenesis is the process in which anatomical structures are generated and organized.

Identifier: GO:0061113
Parent terms: is a animal organ morphogenesis; part of pancreas development
Child terms with annotated genes: branching involved in pancreas morphogenesis (1)
Aspect: biological process
Evidence codes: ISO sequence orthology

Genes annotated directly (3):
- Cela1 (chymotrypsin like elastase 1): acts upstream of or within, ISO
- Nr5a2 (nuclear receptor subfamily 5, group A, member 2): acts upstream of or within, ISO
- Smo (smoothened, frizzled class receptor): acts upstream of or within, ISO

Further genes annotated to more specific terms (1):
Prox1
